EP300 (EP300 lysine acetyltransferase)
Homo sapiens, LncTarD

Positively regulated targets (1):
- HOTAIR (HOX transcript antisense RNA): Breast cancer, transcriptional regulation, cancer progression(+); PMID 23375982
